# Metabolism: mitochondria: complex I

Organism: Caenorhabditis elegans
Source: WormCat

Genes (46):
- ndab-1 (Acyl carrier protein)
- nuo-3 (NADH dehydrogenase)
- ND5 (NADH dehydrogenase subunit 5)
- nduf-2.2 (Complex I-49kD)
- nuaf-6 (Phytoene synthase)
- ndua-1 (NADH dehydrogenase)
- nduf-9 (NADH dehydrogenase)
- nuo-5 (NADH-ubiquinone oxidoreductase 75 kDa subunit, mitochondrial)
- ND6 (NADH dehydrogenase subunit 6)
- ND4 (NADH dehydrogenase subunit 4)
- nuaf-1 (putative complex I intermediate-associated protein 30, mitochondrial)
- ndub-2 (putative NADH dehydrogenase)
- ndua-8 (NADH dehydrogenase)
- ndub-7 (NADH dehydrogenase)
- ndub-10 (NADH dehydrogenase)
- ndua-5 (putative NADH dehydrogenase)
- ndua-12 (putative NADH dehydrogenase)
- ndua-2 (NADH dehydrogenase)
- nuo-2 (NADH dehydrogenase)
- Y53G8AR.8 (ATP synthase subunit s-like protein)
- B0035.15 (uncharacterized protein)
- ndua-7 (NADH dehydrogenase)
- ndub-8 (NADH dehydrogenase)
- ndua-13 (NADH dehydrogenase)
- ndus-8 (putative NADH dehydrogenase)
- C16A3.5 (NADH dehydrogenase)
- nduf-5 (NADH dehydrogenase)
- gas-1 (putative NADH dehydrogenase)
- nuaf-3 (NADH dehydrogenase)
- ndab-2 (Acyl carrier protein)
- ND2 (NADH dehydrogenase subunit 2)
- ndub-5 (NADH dehydrogenase)
- nduf-6 (putative NADH dehydrogenase)
- ndub-11 (NADH dehydrogenase)
- ndfl-4
- nuo-1 (NADH dehydrogenase)
- nuo-4 (Deoxynucleoside kinase domain-containing protein;NADH dehydrogenase)
- nduc-2 (NADH dehydrogenase)
- ndub-3 (NADH dehydrogenase)
- nduf-7 (putative NADH dehydrogenase)
- lpd-5 (NADH dehydrogenase)
- ND1 (NADH dehydrogenase subunit 1)
- nuo-6 (NADH dehydrogenase)
- ND3 (NADH dehydrogenase subunit 3)
- nduv-2 (putative NADH dehydrogenase)
- nuaf-7 (Protein arginine methyltransferase NDUFAF7 homolog, mitochondrial)
